# Srebf2 (sterol regulatory element binding factor 2)

Organism: Mus musculus
Source: ChIP-Atlas target genes
Method: ChIP-seq peaks within 5 kb of the transcription start site, averaged over public experiments; at most 1,000 genes are listed

Genes ranked by mean peak score (1000):
Hmgcs1, Srebf2, Msmo1, Sqle, Ralgapb, Cldn34d, Kifap3, Fdft1, Tti1, Rprd1b, Insig1, Cct5, Atpsckmt, Tmem125, Patl1, Aga, Idi1, Hmgcr, Gmeb2, Zfp653, Ythdf1, Cyp51, Brox, Aida, Chd4,
Chmp7, Tcstv3, Hsd17b7, Sf3a2, Plekhj1, Ppip5k2, Gin1, Fdps, Kifc1, Etnk1, Stard4, Lss, Pank3, Ldlr, Nip7, Cog8, Adk, Atf4, Fasn, Hjurp, A730008H23Rik, Oaz1, Enho, Nme7, Blzf1,
Krt10, Rpl37, Pmvk, Dhcr24, Acat2, Mrpl36, Rbm10, Ndufb11, Thumpd3, Snrpe, Rps21, Tmem97, Cops7a, Sc5d, Acly, Stk11ip, Exoc3, Ppih, Mvk, Mmab, Ing4, Rrs1, Adhfe1, Csnk1g2, Map4k1,
Eif3k, Psma6, Canx, Utp14b, Acsl3, Rps26, Pdap1, Bud31, Rer1, Morn1, Zbtb22, Tapbp, Rars1, Nup107, Pigm, Ube2g2, Tmco1, Usp36, Rpf1, Elovl6, Klhdc8b, Ccdc71, Supt16, Dnpep, Mrpl27,
Eme1, Bbs10, Pramel12, Eif2s1, Atp6v1d, Ngrn, Tmem170b, Kti12, Echdc1, Epn1, Rps14, Derl1, Myg1, Tatdn1, Ndufb9, Scrn3, Cirsr, Cers2, Anxa9, Trmt112, Prdx5, Zc3h10, Rpl41, Ippk, Atg2a,
Ppp4c, Leng8, Cops9, Mtf1, Mcrs1, Csnk2a1, Ubc, Bzw2, Ankmy2, Pold1, Nr1h2, Trmt6, Mcm8, Cox5b, Mettl6, Imp4, H4c3, H1f6, Eaf1, Vma22, Mthfr, Ebf3, Clcn6, Eif1ad, Banf1,
Mcts2, Atg16l1, Ggt7, Acss2, Pomp, Mrps31, Pex12, Ap2b1, Mocs3, Dpm1, Ebna1bp2, Cfap57, Cd2bp2, Tomm22, Srp54a, Pcyt2, Snu13, Ubr7, Gon7, Gm20604, Nifk, Supt4a, Tnrc6a, Tfip11, Fubp3,
Gbe1, Exoc1, Zfp384, Zfp598, Cox7a2, Tent2, Ltn1, Scd2, Kdm5a, Ndufs1, Eef1b2, Hccs, Gm15246, Pcmtd1, Ccdc9, Zfp780b, Yrdc, Snrnp200, 1810024B03Rik, 1110065P20Rik, Anapc15, Txnl4b, Dhx38, Prkab1, Smug1,
Ppid, Itpa, Ddrgk1, Tmem198b, Dnajc14, Ift70b, Taf1a, Gle1, Exoc3l, E2f4, Mettl17, Slirp, Nrp, Alkbh1, Tmed10, Colgalt1, Actr3, Mvd, Fam91a1, AW549877, Dpysl2, Ttc33, Pip4p1, H4c18, H2bc24,
H2bc23, H2ac24, H2ac23, Zfp26, Spink10, Fbxo38, Spata2, Rnf114, Endov, Traf7, Rps19, Tufm, Prkag1, Tsc2, Nthl1, Zwilch, Rpl4, Herc2, Tkt, Adipor2, Ubac2, Ddx18, Capn10, Tiprl, Gcdh,
Zfp865, Zfp524, Urm1, Cars1, Lrrc51, Vmp1, Trip13, Ptrh2, Brd9, Tnfaip1, Ift20, Rps3, Rpl35, Arpc5l, Sar1a, Lbr, Sf3b6, Kat8, Tmem161b, Timm10, Smtnl1, Phrf1, Phb2, Emg1, Zfp626,
Cacybp, Vps52, Rps18, Llph, Gtf2a2, B3galt4, Uba2, Shld1, Slc72a1, Dhx8, Appl2, Ube2i, Rnf20, Zfp420, Prr3, H4c4, H2bc6, Gnl1, Gps2, Srp19, 4833420G17Rik, Hspe1, Hspd1, Mpc2, Dcaf6,
Slu7, Pgam5, Spata17, Rad51, Ndufb3, Gpatch2, Hycc2, Tfb2m, Cnst, Larp4, Ddx24, Nol12, Eif3l, Usf1, Ccdc14, Arrdc2, Tsg101, Sec23ip, Mcmbp, Atp13a1, Snrpc, Pgap3, Mrps22, Gpr84, Arih2,
Rpl27, Zfc3h1, Tmem129, Thap2, Tacc3, Snrpb2, Rack1, Pnisr, Eya3, Shq1, Fbxw11, Faf2, Dhx16, Smarcd1, Hif1an, Twnk, Rad1, Mrpl43, Brix1, Sdhaf2, Rexo5, Eri2, Cpsf7, Trmt10c, Rpl8,
Kifc5b, Commd5, Tnpo3, Riok1, Cage1, Tmco6, Mfap1b, Abcf1, Ubxn8, Cenpu, Rpl34-ps1, Rpl34, Cnot10, Arpc2, Mettl2, Ly6g5b, Gpank1, D17H6S53E, Csnk2b, Szt2, Med8, Zfp407, Noc3l, Eif2b2, Sfswap,
Gpatch2l, Cyb5b, Thg1l, Vipas39, Rps20, Ahsa1, Mpzl3, Pak1ip1, Zfp672, Sh3bp5l, Cstf2t, Srbd1, Pi4k2a, Morn4, Spg11, Wdr89, Rsl24d1, Pik3ca, Nt5c3, Polr3b, Brpf1, Ncstn, Copa, Adrm1, Usp19,
Nek9, Farsa, Tmem238, Rpl28, Foxk2, Asb1, Srpra, Foxred1, Orc2, Tmx2, Pdp2, Med19, Unkl, Percc1, BC003965, Elof1, Dbnl, Trim41, Zfp60, Ankrd42, Zbtb21, Dync2i2, Mapkap1, Ropn1l, Ssr2,
Lrrc47, Ttf1, Gtpbp4, Abcb10, Dynlt2a2, Dynlt2a3, Chordc1, Gga1, Ap1m1, Puf60, Zfp623, Eif6, Arpc3, Aaas, Ttc1, Sart1, Med25, Fuz, Tmem230, Mcm7, Ap4m1, Ublcp1, Rpl6, Pdss1, Zpr1,
Apoa5, Mdm4, Cdk13, Wdr27, Rchy1, Nol6, 1600012H06Rik, Dnajc16, Casp9, Mtpn, Manbal, Tuba1a, Trmt10a, Mttp, Krr1, Zbtb49, Ric8a, Lyar, Bet1l, Atg9b, Abcb8, Wdr35, Dnal4, Cdc37, Asb6,
Abcc10, Pisd, Hemk2, Mapk1ip1l, Zfp511, Tubgcp2, Rtel1, Impact, Ppan, Sf3b2, Psmb4, Gal3st3, Uqcrh, Scyl3, Lrrc41, Utp23, Mrps16, Dnajc9, Txn2, Pggt1b, Tbce, Eif4a3, Dcun1d5, Pld3, Nampt,
Hyal2, 2310022A10Rik, Ogfod1, Nudt21, Lypla2, Aco1, Ube2f, Tank, Smg7, Palb2, Dctn5, Yipf4, Prrg2, Pcnx3, Nosip, Map3k11, Dohh, Rpl26, Tssk6, Rrn3, Ndufa13, Flna, Rps6, Rfng, Gps1,
Tmem138, Ptma, Cyb561a3, Tbc1d22a, Snip1, Rpl30, Psmd7, Hgs, Elp6, Dnali1, Arl16, Slc25a44, Rpl37a, Mrps21, Fbxw2, Ubl5, Ube2j2, Pyroxd1, Idh3b, Gabpa, Fbxl12, Atp5pf, Serbp1, Lamtor3, Rps15,
Apc2, Smim40, Daxx, Tcte3, Ermardl1, Clns1a, Snf8, Synj2bp, S2bpcox16, Wdr37, Trappc6b, Gm14326, Zbtb37, Ermardl2, Zfp113, Pianp, Atg12, Ap3s1, Amn1, Rhbdd1, Esyt2, Uggt1, Rnf185, Zfp119a, Gcn1,
Ppia, Ddx55, Anapc11, Alyref, Kctd5, Zfp558, Poc1b, Nop58, Mbd3l1, Galnt4, Spopl, Zbtb26, Wdr76, Stub1, Sec61a1, Rhbdl1, Rabgap1, Nub1, Mfap1a, Jmjd8, H2bc4, H2ac6, Samd10, Prpf6, Pde12,
Cenph, Rpl11, Fbrs, Snrpb, Prpf3, Mon1b, H3c15, H3c14, H2ac19, H2ac18, Ttll5, Shoc2, Sdhaf3, Erg28, Bbip1, Yif1b, Nab1, Lsm1, Etf1, Cltc, Bag4, Smim8, Zfp202, Ift88, Ap1b1,
Ruvbl2, Mmut, Hmbs, Gys1, Clta, Cenpq, Tmem68, Tgs1, Ociad1, Exosc3, Crnkl1, Cfap61, Ccar2, Pygo2, Senp1, Pfkm, Mterf1b, Gpn2, Tprg1l, Timmdc1, Mrps18a, Aurkaip1, Gnpat, Fsaf1, Ncbp2,
Eloc, Ncbp2as2, Tmem186, Pmm2, Pex16, Large2, Zbtb6, Acsl4, Twf2, Sub1, Ppm1m, Zfp112, Rpl29, Rars2, Orc3, Immt, Hnrnpul1, Rpsa, Abhd17a, Zc3h18, Grpel2, Usp8, Phpt1, Mamdc4, Fzd2,
Cox6a1, Ajm1, Adsl, Tyw2, Supt6, Sdf2, Med10, Cog3, Zfp719, Ttc17, H4c8, H3c8, H2ac10, Eif4e2, Wdr24, Tmem222, Rpf2, H4c17, Vcpip1, Ttc13, Kif20a, Kat5, Brd8, Arv1, Zcchc17,
Snrnp40, Rcan1, Btg1, Acox3, Ppil3, Nif3l1, Mgat1, Traip, Tmem184c, Tgoln2, Tgoln1, Tedc2, Szrd1, Snrnp27, Ramac, Rabgef1, Naca, Chmp5, Bag1, Acbd3, Tcea1, Rps6kc1, Ndufs8, Dnajc24, Zfp846,
Bnip2, Yae1d1, Dnajb9, Nudcd3, Usp39, Uhmk1, Rbm34, Nol8, Klf6, Cenpp, 0610030E20Rik, Taf9, Rad17, Ak6, Bltp2, Crlf2, Zfp787, Uvssa, Srfbp1, Zfpl1, Catsperh, Tmem208, Taf1c, Pigc, Fbxl9,
Cdca5, 4930558K02Rik, Yme1l1, Ube2n, Mastl, Lrrc8a, Lrfn3, Cfap91, Eif3h, Dcp1a, Cox17, Agfg2, Zfp622, Slx1b, Slf1, Nfyc, Ercc3, Borcs6, Bola2, 2210408I21Rik, Rsl1d1, Pick1, Fads2, Bcdin3d, B3gat3,
Ap1ar, Zfp668, Zfp646, Wrap73, Trp73, Nsun3, Aqr, Prim2, Pex19, Minpp1, Hsd17b12, Ppp1r11, Ppil1, Ovca2, Mettl23, Bms1, BC004004, Rnf139, Pmpca, Entr1, Ddx21, Selenok, Rab5if, Mterf1a, Map3k7,
Fdxr, Ywhab, Tmem234, Por, Eif3i, Tecr, Stk36, Slc39a13, Rnf25, Map1lc3b, Rae1, Gid8, Slx9, Dido1, Srp54c, Srp54b, Gm51598, Slc35h1, Rps27rt, Rab13, Ost4, Park7, Nubp1, Hdhd2, Gins2,
Brsk2, Ufc1, H3c11, H2bc22, H2ac22, Togaram1, Ndufb7, Klhl28, Gabpb1, Tor1a, Sft2d1, Rpap1, Dpy19l3, 9130401M01Rik, Med20, Gm20517, Erdr1x, Bysl, Wdr75, Selenoo, Mettl14, Hlcs, Zfp707, Trim11, Nudt2,
Mrpl28, Kif24, Afg2a, Nudt6, Zkscan1, Trmt10b, Snrpd1, Sacm1l, Rexo4, Pih1d2, Nkapd1, Mrpl44, Lsm2, Gnai3, Ckap5, Naa35, Gm27021, Emc8, Eif3c, Cox4i1, Zfp84, Trappc14, C87436, Atad1, Wiz,
Uqcrq, Rsph3a, Rab5c, Ndufb5, Mrpl47, Gdf9, Spcs1, Skic2, Nelfe, Jrk, Glt8d1, Calm3, Vps16, Rpe, Ppp1r13l, Pced1a, Lig4, Polr1g, Abhd13, Mcrip2, Elp5, Ctdnep1, Zfp513, Rbx1, Nsdhl,
Gdpd5, Chchd5, Cetn2, Srp72, Rpl5, Nudt5, Mrpl21, Ighmbp2, Cdc123, Thoc5, Suco, Ubox5, Tmem203, Tax1bp1, Sec24c, Ndor1, Fastkd5, Zfp740, Uqcc1, Pheta1, Osbpl11, Nt5m, Itfg2, Csad, Pofut2,
Phf14, Morc3, Hif1a, Aggf1, Mob2, Fbxo28, Timm17a, Timcc, Drosha, Bag6, Apom, 6030458C11Rik, Trmt11, Hspbp1, Eif3g, Det1, Cox8a, Ubxn1, Klhl20, Hinfp, Gpaa1, Exosc4, Sf3b4, Rnf44, Nprl2,
Inppl1, Cyb561d2, Asnsd1, Asdurf, Wdr5, Ppme1, Isy1, C2cd3, Zfp433, Gm32687, Ermard, Vta1, Nat10, Cct2, Slc25a32, Dcaf13, Zfand2b, Tbc1d17, Prpf19, Fcf1, Coa6, Ccz1, Arel1, Akt1s1, Zfp568,
Washc4, Vps45, Sf3b1, Rpl31, Rbmx2, Mogs, Zfp143, Prox2, Mycbp, Mrps23, Dlst, Zcchc9, Exo1, Edem3, Zfp263, Zfp943, Zfp942, Zfp935, Wdr53, Trim26, Tm9sf2, Psma5, Fbxw8, Fbxo45, Btbd19
